GO term: tertiary granule
Species: Sus scrofa
Database: Gene Ontology annotations
Description: A secretory granule that contains cathepsin and gelatinase and is readily exocytosed upon cell activation; found primarily in mature neutrophil cells.
Identifier: GO:0070820
Synonyms: gelatinase granule
Parent terms: is a secretory granule
Child terms with annotated genes: tertiary granule membrane (1)
Aspect: cellular component
Evidence codes: IEA electronic annotation

Genes annotated directly (3):
- ADAM8 (ADAM metallopeptidase domain 8): located in, IEA
- STXBP2 (syntaxin binding protein 2): located in, IEA
- STXBP3 (syntaxin binding protein 3): located in, IEA

Further genes annotated to more specific terms (1):
SLC11A1
